Transcription factor: KLF17 (KLF transcription factor 17)
Species: Homo sapiens
Database: ChEA3 tissue library, cervix
Content: genes co-expressed with the factor in samples of this tissue

Co-expressed genes (300):
NPM1P22, NANOGNB, RP11-347H15.5, RPL19P13, RP1-140K8.2, RPL7P56, RPS19P1, RP11-383G10.3, AC005534.6, RP11-941H19.1, TCHP, OOEP, RP11-57C19.2, NLRC4, HNRNPA1P32, RP11-325P15.2, RPL26P35, FAXC, MTND4P35, RP11-428J1.2, RNF103-CHMP3, CNTD1, RPS4XP11, RPL7P51, DLEU7,
RADIL, RPL7P47, GABRA1, RPS24P17, AC012065.5, KLF2P4, RPL19P20, RPS10P28, RPL31P61, CLXN, THUMPD2, AIRE, PRICKLE4, AC007969.5, TIMM8B, RPL13P2, PBOV1, SWSAP1, LIX1, RPS15P5, RP11-730A19.5, RPS7P11, RPL35AP35, RP11-333A23.2, BTK,
RPS15AP25, RP11-163G10.2, APH1B, ACOT13, RP11-288E14.2, C19orf38, PHAF1, FDX2, RP11-62E14.2, RP3-406A7.3, RP11-52B19.1, AC013429.5, CLDN16, RPL21P65, RPL37P23, DUSP23, RPL8P2, UPK1B, RPL7AP11, RPL5P8, WAS, RP11-1072N2.2, RP11-983G14.3, RNF111, RPP21,
TM4SF20, OCEL1, RPS8P10, RP4-612B15.2, TREX2, AP000568.2, HSPD1P1, GTF2IP11, MAPK8IP2, TLX1, RP11-864J10.2, RPL34P6, BHLHE41, RPLP1P13, HRH4, RPL17P25, RPL35AP33, RP11-51L5.2, RP1-228H13.2, RP11-147K6.1, PON1, RP11-685B14.1, RP11-701I24.1, RP11-395C3.1, RPS3AP49,
UBA52P3, NACA4P, HMGB1P29, ARL11, RP11-297B17.2, RPS23P3, RPL21P17, CTD-2651B20.2, TERF1P1, TRAV27, RP11-310A13.2, TERF1P3, RPL35AP19, SLC7A13, AP000641.1, RP11-781E19.1, TERF1P4, RPS17P13, RP11-112N19.1, RP11-696L21.2, RPS3AP4, NRBF2P1, RP11-7G12.1, RP11-478B9.2, RP11-235D19.2,
ARPC3P2, RPL35AP26, RP11-478H16.1, AC093166.1, AP000343.1, CHORDC2P, HNRNPCP8, UBE3AP2, RP11-1109M24.13, RP11-288G3.3, RPS3AP35, FAM120A2P, AC013429.4, RP11-366M4.1, RPL21P12, CYTL1, RP1-313L4.4, ZNF534, RP11-543B16.1, IL17F, RPL5P5, RP11-757G14.3, ZNF723, NPM1P12, RPL21P133,
CTDP1, RABIF, RNF25, RP13-383K5.4, HMGB2P1, RP11-311P8.2, RPL10L, RPL7P12, RP11-69M1.3, YWHAZP2, SLC67A1-AS, RPL7AP58, TRGV8, ASB15, FRG2B, AC093107.7, RPS15AP1, HSPD1P5, SRRM1P3, SLC13A5, AC008753.3, RP5-961K14.2, ZNF728, RP5-1107A17.2, H3-5,
MTATP8P1, RP11-264F23.1, RP11-32B5.1, CTD-2370N5.3, NDUFB5P1, BTN2A3P, ADGRE1, RP11-597G23.1, RPL21P71, RPL17-C18orf32, HMGB1P8, NPM1P21, ZHX1-C8orf76, COPS9, RNASEK-C17orf49, FCRL1, OPRM1, INSYN1, RPS10P16, LRRK2, NDUFB6, RNF175, CRTAM, RP11-80I15.1, RP11-345K20.2,
AC009245.3, TERF1, GAB3, CFAP68, COMT, RHOXF2, ATP5F1D, ZNF117, HLA-DQB1, CSTB, RP11-566K19.12, RPL12P16, TRIM62, RAB4B, RP5-1174J21.2, PYM1, RPL9P32, AC007365.4, C16orf86, RP11-693N9.2, TNFRSF17, COX20P1, RPS4XP22, BLOC1S3, FMO1,
P2RY11, RP11-39C10.1, CD37, RP11-729L2.2, LILRB4, AP1B1P1, SNX29P1, FTLP3, CYP4F62P, RNASE1, RPL21P120, RPL13AP3, GNPTG, CENPCP1, RP11-120J4.1, RP11-567M21.3, NDUFC2-KCTD14, RBP7, DAND5, TFB1M, UQCR10, TRIM63, HMGN2P6, RP11-465N4.2, ATP1B4,
POLE4, NALF1, GPR26, RP11-492M23.2, RPL30P5, CYSTM1, RPL4P3, CCDC163, RP11-259P15.1, MORN2, ERICH1, CDC40, RPS6P16, RP11-244J10.1, ANAPC11, RP5-988G15.1, CDHR4, SCG5, AC068657.2, UQCR11, RASSF4, APOC4-APOC2, ENAM, UBA52P7, ZNF613,
DEGS2, SRRM1, MT1F, ZBTB8OSP2, KRABD1, CARM1LP, RP11-310N16.1, LRRN2, TSFM, SLAMF8, TXNDC17, ACKR2, YWHAZP5, NDUFA3, RPS3AP22, CFAP206, FBXO36, METTL18, MIOX, SPP1, ASPHD2, AC074117.13, ZNF559-ZNF177, SERF2, RP1-182O16.1
